Organism: Homo sapiens
Source: Enrichr library PFOCR Pathways 2023
Set type: genes read from a pathway figure of a published paper
Resource: https://pfocr.wikipathways.org/

Genes (33):
RHO RBL1 SRC MDM2 BCL2 FADD SMAD4 CD2 HIF1A FYN MAX FOXO1 BID SMAD7 BAX CYCS HIPK2 NF1 WNT1 RS1 DAXX SUFU MYC ATM CBL
CCND1 FANCD2 FOS BAD NCSTN STK36 BRCA1 LEF1

Gene list: PMC5437015 F8
Study: PMC5437015
